negative regulation of Arp2/3 complex-mediated actin nucleation
Schizosaccharomyces pombe, Gene Ontology annotations

Any process that stops, prevents, or reduces the frequency, rate or extent of actin nucleation mediated by the Arp2/3 complex and interacting proteins.

Identifier: GO:0034316
Parent terms: is a regulation of Arp2/3 complex-mediated actin nucleation; is a negative regulation of actin nucleation
Regulates: negatively regulates Arp2/3 complex-mediated actin nucleation
Aspect: biological process
Evidence codes: IBA biological aspect of ancestor

Genes annotated directly (1):
- gmf1 (actin regulatory protein gmf1): involved in, IBA
